Compound: 9-Methoxyellipticine
Species: Homo sapiens
Database: DSigDB
Evidence: ChEMBL activity

Targets (9):
- EHMT2 (euchromatic histone lysine methyltransferase 2): Potency 39810.7 nM
- KDM4E (lysine demethylase 4E): Potency 8912.5 nM
- KMT2A (lysine methyltransferase 2A): Potency 89062.7 nM
- MAPT (microtubule associated protein tau): Potency 3548.1 nM
- MCL1 (MCL1 apoptosis regulator, BCL2 family member): IC50 54000.0 nM
- MEN1 (menin 1): Potency 89062.7 nM
- NFE2L2 (NFE2 like bZIP transcription factor 2): Potency 8199.5 nM
- POLB (DNA polymerase beta): Potency 1258.9 nM
- RECQL (RecQ like helicase): Potency 22387.2 nM
